# cell wall beta-glucan metabolic process

Organism: Candida tropicalis MYA-3404
Source: Gene Ontology annotations
Aspect: biological process
Evidence codes: IEA electronic annotation

The chemical reactions and pathways involving beta-glucans, compounds composed of glucose residues linked by beta-D-glucosidic bonds, found in the walls of cells.

Genes annotated directly (1):
- KRE6 (beta-glucan synthesis-associated protein): acts upstream of or within, IEA

Further genes annotated to more specific terms (8):
CAG1 ENG1 GPA2 KRE5 SMI1 TPK1 TPK2 XOG1

Identifier: GO:0034406
Synonyms: cell wall beta-glucan metabolism
Parent terms: is a cell wall polysaccharide metabolic process; is a beta-glucan metabolic process
Child terms with annotated genes: cell wall (1->3)-beta-D-glucan metabolic process (6); cell wall beta-glucan biosynthetic process (2); fungal-type cell wall beta-glucan metabolic process (9)
